Relations of Homo sapiens DNAJA3 in curated interaction databases, through Pathway Commons

DNAJA3 interacts with AARS2 (BioGRID) [PMID 34079125]; AATK (IntAct/BioGRID) [PMID 25852190]; ABCB10 (BioGRID) [PMID 33957083]; ABCB7 (BioGRID) [PMID 33957083]; ACAD9 (BioGRID) [PMID 33957083]; ACADVL (BioGRID) [PMID 33957083]; ACOT1 (BioGRID) [PMID 33957083]; ACP1 (BioGRID) [PMID 33957083]; AFG3L2 (BioGRID) [PMID 33957083]; AHCY (IntAct) [PMID 28877994]; AICDA (IntAct) [PMID 22085931]; AMBRA1 (BioGRID) [PMID 30166453]; APOBEC3B (BioGRID) [PMID 34004371]; ARGLU1 (BioGRID) [PMID 33957083]; ASXL1 (BioGRID) [PMID 32683582]; ATAD3A (IntAct) [PMID 22453275]; ATAD3B (IntAct) [PMID 22453275]; ATG16L1 (BioGRID) [PMID 30196744]; ATOSB (IntAct/BioGRID) [PMID 25416956, 29892012, 31515488]; ATP5PD (BioGRID) [PMID 33957083]; ATP5PO (BioGRID) [PMID 33957083]; ATXN1 (IntAct/BioGRID/HPRD) [PMID 16713569, 32814053]; ATXN3 (BioGRID) [PMID 30455355]; AURKAIP1 (IntAct/BioGRID) [PMID 29568061]; BAP1 (BioGRID) [PMID 35446349].
DNAJA3 interacts with BIRC3 (BioGRID) [PMID 30948266]; BMI1 (IntAct) [PMID 34316702]; BRCA1 (BioGRID) [PMID 14578343]; BRD1 (BioGRID) [PMID 31753913]; BRD7 (BioGRID) [PMID 30940648]; BSG (BioGRID) [PMID 34709727]; C2CD6 (IntAct/BioGRID) [PMID 25416956]; C9orf78 (BioGRID) [PMID 35241646]; CACNA1C (IntAct/BioGRID) [PMID 21653829]; CAD (BioGRID) [PMID 26344197]; CAPRIN1 (BioGRID) [PMID 33957083]; CARM1 (IntAct/BioGRID) [PMID 23455924]; CASP6 (IntAct) [PMID 32814053]; CCNF (BioGRID) [PMID 36114006]; CDC42 (IntAct) [PMID 18230642, 18624398]; CEP162 (IntAct/BioGRID) [PMID 26638075]; CFTR (IntAct) [PMID 31324722, 36012204]; CHMP4C (BioGRID) [PMID 31586073]; CHRM3 (IntAct/BioGRID) [PMID 28514442]; CIC (BioGRID) [PMID 29844126]; CIDEB (IntAct/BioGRID) [PMID 32296183]; CIT (BioGRID) [PMID 31586073]; CLEC16A (BioGRID) [PMID 36538041]; CLEC4E (BioGRID) [PMID 34709727]; CLPP (BioGRID) [PMID 32628020, 33957083].
DNAJA3 interacts with CLPX (BioGRID) [PMID 33957083]; CLTC (BioGRID) [PMID 22939629]; CLUAP1 (BioGRID) [PMID 29615496]; COA3 (BioGRID) [PMID 33957083]; COIL (IntAct/BioGRID/HPRD) [PMID 16713569]; COQ5 (BioGRID) [PMID 33957083]; COX15 (BioGRID) [PMID 33957083]; COX4I1 (BioGRID) [PMID 33957083, 34079125]; COX5A (BioGRID) [PMID 33957083]; COX5B (BioGRID) [PMID 33957083]; COX8A (BioGRID) [PMID 34079125]; CRK (BioGRID) [PMID 19380743]; CS (BioGRID) [PMID 34079125]; CTDP1 (IntAct/BioGRID) [PMID 31240132]; CTDSP2 (IntAct/BioGRID) [PMID 27880917]; CTSG (BioGRID) [PMID 33961781]; CTSL (BioGRID) [PMID 34709727]; CTTN (IntAct) [PMID 28877994]; CUL3 (IntAct/BioGRID) [PMID 21145461, 35563538]; CUL5 (IntAct/BioGRID) [PMID 21145461]; CUL7 (BioGRID) [PMID 31343991]; CYSRT1 (IntAct/BioGRID) [PMID 32296183]; DAP3 (BioGRID) [PMID 33957083]; DARS2 (BioGRID) [PMID 33957083]; DDRGK1 (BioGRID) [PMID 32807901].
DNAJA3 interacts with DGCR2 (BioGRID) [PMID 33957083]; DLST (BioGRID) [PMID 33957083]; DMC1 (BioGRID) [PMID 11005857]; DNM1L (IntAct) [PMID 30914652]; DPP4 (BioGRID) [PMID 34709727]; DYNC1H1 (BioGRID) [PMID 35831314]; E2F4 (BioGRID) [PMID 35253629]; ECH1 (BioGRID) [PMID 33957083]; ECHS1 (BioGRID) [PMID 33957083]; ECSIT (BioGRID) [PMID 33957083]; EFTUD2 (BioGRID) [PMID 28515276]; EGFR (IntAct/BioGRID) [PMID 15657067, 23698466, 23956138, 24797263]; EGLN3 (BioGRID) [PMID 26972000]; EIF4H (BioGRID) [PMID 33957083]; ERAL1 (BioGRID) [PMID 33957083]; ERBB2 (IntAct/BioGRID) [PMID 35384245]; ERN1 (IntAct) [PMID 32814053]; ESR1 (BioGRID) [PMID 27483141, 33731348]; ETFA (BioGRID) [PMID 33957083]; ETFB (BioGRID) [PMID 33957083]; FAM131C (IntAct/BioGRID/HPRD) [PMID 16189514]; FASTKD3 (IntAct) [PMID 20869947]; FASTKD5 (BioGRID) [PMID 32877691]; FBXO7 (BioGRID) [PMID 27503909]; FGFR1 (IntAct/BioGRID) [PMID 35384245].
DNAJA3 interacts with FGFR3 (IntAct/BioGRID) [PMID 32814053, 35384245]; FGFR4 (IntAct/BioGRID) [PMID 35384245]; FHIP2B (IntAct) [PMID 34882091]; FKBP1A (IntAct) [PMID 32814053]; FKBP8 (BioGRID) [PMID 33957083]; FLT3 (IntAct/BioGRID) [PMID 35384245]; FLT4 (IntAct/BioGRID) [PMID 35384245]; FOSL2 (IntAct/BioGRID) [PMID 25416956]; FRMD6 (IntAct/BioGRID) [PMID 25416956]; FURIN (BioGRID) [PMID 34709727]; FXR1 (IntAct/BioGRID) [PMID 21653829]; FYN (IntAct) [PMID 31413325]; FZR1 (BioGRID) [PMID 33306668]; GCC1 (IntAct/BioGRID) [PMID 25416956]; GFAP (IntAct) [PMID 32814053]; GFI1B (IntAct/BioGRID/HPRD) [PMID 16713569]; GHITM (BioGRID) [PMID 33957083]; GLS (BioGRID) [PMID 33957083]; GRB2 (IntAct/BioGRID) [PMID 18230642, 18624398]; GRK6 (IntAct/BioGRID) [PMID 32707033]; GRPEL1 (BioGRID) [PMID 33957083]; GRSF1 (BioGRID) [PMID 29395067, 33957083]; GRWD1 (BioGRID) [PMID 29991511]; GSN (IntAct) [PMID 32814053]; H4C1 (BioGRID) [PMID 30804502].
DNAJA3 interacts with H4C11 (BioGRID) [PMID 30804502]; H4C12 (BioGRID) [PMID 30804502]; H4C13 (BioGRID) [PMID 30804502]; H4C14 (BioGRID) [PMID 30804502]; H4C15 (BioGRID) [PMID 30804502]; H4C16 (BioGRID) [PMID 30804502]; H4C2 (BioGRID) [PMID 30804502]; H4C3 (BioGRID) [PMID 30804502]; H4C4 (BioGRID) [PMID 30804502]; H4C5 (BioGRID) [PMID 30804502]; H4C6 (BioGRID) [PMID 30804502]; H4C8 (BioGRID) [PMID 30804502]; H4C9 (BioGRID) [PMID 30804502]; HAVCR1 (BioGRID) [PMID 29742433]; HAX1 (BioGRID) [PMID 33957083]; HDAC11 (IntAct/BioGRID) [PMID 23752268]; HIF1A (BioGRID) [PMID 27320910]; HNF4A (BIND) [PMID 14988562]; HNRNPA1 (BioGRID) [PMID 33957083]; HPN (BioGRID) [PMID 33961781]; HROB (BioGRID) [PMID 32528060]; HSP90AA1 (BioGRID) [PMID 23698466]; HSPA1A (BioGRID/HPRD) [PMID 11679576, 23698466]; HSPA1B (BioGRID/HPRD) [PMID 11679576, 23698466]; HSPA1L (BioGRID) [PMID 33957083].
DNAJA3 interacts with HSPA2 (IntAct) [PMID 32814053]; HSPA7 (BioGRID) [PMID 23698466]; HSPA8 (BioGRID/HPRD) [PMID 11679576]; HSPA9 (BioGRID) [PMID 22544056, 26344197, 33957083]; HSPD1 (IntAct/BioGRID) [PMID 29568061]; HTRA3 (IntAct) [PMID 29477555]; HTT (IntAct) [PMID 17500595, 32814053]; HUWE1 (BioGRID) [PMID 25147182]; IARS2 (BioGRID) [PMID 33957083]; IFITM3 (BioGRID) [PMID 34709727]; IFNGR2 (BioGRID/HPRD) [PMID 11679576]; IGF1R (IntAct/BioGRID) [PMID 35384245]; ILK (IntAct/BioGRID) [PMID 25852190, 32707033]; IMMT (BioGRID) [PMID 33957083]; INPP5J (IntAct/BioGRID) [PMID 25416956]; INSR (IntAct/BioGRID) [PMID 35384245]; IRAK1 (IntAct/BioGRID) [PMID 25852190, 32707033]; IRS4 (IntAct/BioGRID) [PMID 25036637]; ITFG1 (BioGRID) [PMID 25437307]; JAK2 (BIND/BioGRID/HPRD) [PMID 11679576]; JAK3 (IntAct/BioGRID) [PMID 32707033]; JPH3 (IntAct) [PMID 32814053]; JUN (IntAct) [PMID 25609649]; KDM1A (IntAct/BioGRID) [PMID 23455924]; KDM4A (IntAct) [PMID 23871696].
DNAJA3 interacts with KRAS (BioGRID) [PMID 18624398]; L1TD1 (IntAct) [PMID 25702638]; LAMP2 (IntAct) [PMID 32814053]; LAMTOR5 (IntAct/BioGRID) [PMID 23414517]; LATS2 (IntAct/BioGRID) [PMID 24255178, 32707033]; LETM1 (BioGRID) [PMID 33957083]; LGALS3BP (BioGRID) [PMID 33957083]; LGALS9 (BioGRID) [PMID 31995728]; LRPPRC (BioGRID) [PMID 33957083]; LRRK2 (IntAct) [PMID 31046837]; LTK (IntAct/BioGRID) [PMID 35384245]; MAD2L2 (BioGRID) [PMID 30022168, 30154076]; MAP2K2 (BioGRID) [PMID 33961781]; MAP3K1 (IntAct) [PMID 14743216]; MAP3K14 (IntAct/BioGRID) [PMID 31980649]; MAP3K3 (IntAct) [PMID 14743216]; MAP3K9 (IntAct/BioGRID) [PMID 32707033]; MAP4K1 (IntAct/BioGRID) [PMID 32707033]; MAPK6 (IntAct/BioGRID) [PMID 26972000]; MCPH1 (BioGRID) [PMID 29150431]; MCUR1 (BioGRID) [PMID 32877691]; MECOM (BioGRID) [PMID 30462309]; MET (IntAct/BioGRID/HPRD) [PMID 15546961, 21242965, 35384245]; MGST3 (IntAct) [PMID 29568061]; MIB1 (BioGRID) [PMID 31462741].
DNAJA3 interacts with MRM1 (BioGRID) [PMID 29568061]; MRPL12 (BioGRID) [PMID 33957083]; MRPL13 (BioGRID) [PMID 33957083]; MRPL21 (BioGRID) [PMID 33957083]; MRPL22 (BioGRID) [PMID 33957083]; MRPL23 (BioGRID) [PMID 33957083]; MRPL37 (BioGRID) [PMID 33957083]; MRPL4 (BioGRID) [PMID 33957083]; MRPL43 (BioGRID) [PMID 33957083]; MRPL44 (BioGRID) [PMID 33957083]; MRPL49 (BioGRID) [PMID 33957083]; MRPL50 (BioGRID) [PMID 33957083]; MRPL53 (BioGRID) [PMID 33957083]; MRPL58 (IntAct/BioGRID) [PMID 20186120]; MRPS14 (BioGRID) [PMID 33957083]; MRPS18B (BioGRID) [PMID 33957083]; MRPS22 (BioGRID) [PMID 33957083]; MRPS23 (BioGRID) [PMID 33957083]; MRPS24 (BioGRID) [PMID 33957083]; MRPS26 (BioGRID) [PMID 33957083]; MRPS27 (BioGRID) [PMID 33957083]; MRPS31 (BioGRID) [PMID 33957083]; MRPS34 (BioGRID) [PMID 33957083]; MRPS35 (BioGRID) [PMID 33957083]; MRPS5 (BioGRID) [PMID 33957083].
DNAJA3 interacts with MRPS7 (BioGRID) [PMID 33957083]; MRPS9 (BioGRID) [PMID 33957083]; MRS2 (BioGRID) [PMID 33957083]; MTG2 (BioGRID) [PMID 32877691]; MTIF2 (BioGRID) [PMID 32877691]; MTMR11 (IntAct/BioGRID) [PMID 27880917]; MTPN (BioGRID) [PMID 33957083]; MYC (IntAct/BioGRID) [PMID 17314511, 29467282, 35013218]; MYCN (BioGRID) [PMID 35013218]; MYO15B (IntAct/BioGRID) [PMID 25416956]; MYO1C (BioGRID) [PMID 22939629]; NANOG (BioGRID) [PMID 26687479]; NAPA (IntAct) [PMID 28877994]; NAPG (IntAct) [PMID 28877994]; NCAPD3 (IntAct) [PMID 29028794]; NDUFA12 (BioGRID) [PMID 33957083]; NDUFA2 (BioGRID) [PMID 33957083]; NDUFA5 (BioGRID) [PMID 33957083]; NDUFA6 (BioGRID) [PMID 33957083]; NDUFA7 (BioGRID) [PMID 33957083]; NDUFA9 (IntAct/BioGRID) [PMID 24492964, 33957083]; NDUFAF1 (BioGRID) [PMID 33957083]; NDUFAF2 (BioGRID) [PMID 33957083]; NDUFAF3 (BioGRID) [PMID 33957083]; NDUFAF4 (BioGRID) [PMID 33957083].
DNAJA3 interacts with NDUFB10 (BioGRID) [PMID 33957083]; NDUFS1 (BioGRID) [PMID 33957083]; NDUFS2 (BioGRID) [PMID 33957083]; NDUFS3 (BioGRID) [PMID 33957083]; NDUFS4 (BioGRID) [PMID 33957083]; NDUFS6 (BioGRID) [PMID 33957083]; NDUFS7 (BioGRID) [PMID 22939629, 33957083]; NDUFS8 (BioGRID) [PMID 33957083]; NDUFV1 (BioGRID) [PMID 33957083]; NDUFV2 (IntAct/BioGRID) [PMID 32814053, 33957083]; NDUFV3 (BioGRID) [PMID 33957083]; NFKB2 (IntAct) [PMID 14743216]; NFKBIA (BioGRID) [PMID 15601829, 32912968]; NFKBIB (BioGRID) [PMID 15601829]; NIN (BioGRID) [PMID 28718761]; NLRP12 (IntAct) [PMID 32226298]; NOC4L (IntAct/BioGRID) [PMID 25416956]; NOMO1 (BioGRID) [PMID 35271311]; NOS2 (BioGRID) [PMID 23438482]; NR2C2 (BioGRID) [PMID 30463901]; NTAQ1 (IntAct) [PMID 31515488]; NTRK1 (IntAct/BioGRID/HPRD) [PMID 15753086, 35384245]; NTRK3 (IntAct/BioGRID) [PMID 35384245]; OSGIN1 (IntAct/BioGRID) [PMID 25416956]; OXA1L (BioGRID) [PMID 33957083].
DNAJA3 interacts with PAM16 (BioGRID) [PMID 33957083]; PARP1 (BioGRID) [PMID 35013556]; PCSK9 (BioGRID) [PMID 23085658]; PDHA1 (BioGRID) [PMID 34079125]; PHB1 (BioGRID) [PMID 27025967, 33957083]; PHB2 (BioGRID) [PMID 33957083]; PHF12 (BioGRID) [PMID 26841866]; PHGDH (IntAct) [PMID 28877994]; PHLDA3 (IntAct) [PMID 17353931]; PKM (BioGRID) [PMID 26344197]; PKN3 (IntAct/BioGRID) [PMID 32707033]; PLD3 (BioGRID) [PMID 33957083]; PLEKHA4 (BioGRID) [PMID 31091453]; PLEKHA7 (IntAct) [PMID 28877994]; PMPCB (BioGRID) [PMID 33957083]; POLDIP2 (BioGRID) [PMID 33957083]; POLQ (BioGRID) [PMID 35271311]; POU5F1 (BioGRID) [PMID 26687479]; PPARG (BioGRID) [PMID 30699358]; PPEF1 (IntAct/BioGRID) [PMID 28330616]; PPM1E (IntAct/BioGRID) [PMID 27880917]; PPP1R15A (IntAct) [PMID 29109149]; PPP4C (IntAct/BioGRID) [PMID 26496610]; PRDM16 (BioGRID) [PMID 30462309]; PRKACA (BioGRID) [PMID 26344197].
DNAJA3 interacts with PRKACG (IntAct/BioGRID) [PMID 32707033]; PRKAG3 (IntAct/BioGRID) [PMID 32707033]; PRKN (BioGRID) [PMID 35256949]; PRMT6 (IntAct/BioGRID) [PMID 23455924]; PRPF40A (IntAct) [PMID 32814053]; PRPF8 (BioGRID) [PMID 28515276]; PRSS50 (BioGRID) [PMID 33961781]; PRTN3 (BioGRID) [PMID 33961781]; PSKH2 (IntAct/BioGRID) [PMID 32707033]; PTCD3 (BioGRID) [PMID 33957083]; PTEN (BioGRID) [PMID 31685992]; PTPMT1 (BioGRID) [PMID 33957083]; PTPRR (IntAct/BioGRID) [PMID 31980649]; PYCR2 (BioGRID) [PMID 33957083]; RAB1A (BioGRID) [PMID 26344197]; RAB1B (BioGRID) [PMID 26344197]; RAD51 (BioGRID/HPRD) [PMID 11005857]; RAN (IntAct) [PMID 32814053]; RASA1 (BioGRID/HPRD) [PMID 11116152]; RC3H1 (BioGRID) [PMID 30209976]; RC3H2 (BioGRID) [PMID 30209976]; RECQL4 (BioGRID) [PMID 29229926]; RELA (IntAct/BioGRID) [PMID 14743216, 15601829]; RHOG (BioGRID) [PMID 31871319]; RIGI (BioGRID) [PMID 32513696].
DNAJA3 interacts with RIPK1 (BioGRID) [PMID 36736316]; RIPK4 (IntAct/BioGRID) [PMID 26972000]; RNF113A (BioGRID) [PMID 35819319]; RNF34 (BioGRID) [PMID 12118383]; RPN1 (IntAct) [PMID 28877994]; RPRD1B (IntAct) [PMID 28877994]; RPS18 (BioGRID) [PMID 22939629]; RPS23 (BioGRID) [PMID 33957083]; RPS25 (BioGRID) [PMID 33957083]; RPS28 (BioGRID) [PMID 33957083]; RPSA (IntAct) [PMID 28877994]; RPTOR (BioGRID) [PMID 25940091]; RPUSD4 (BioGRID) [PMID 32877691]; RRBP1 (IntAct) [PMID 28877994]; RSPRY1 (IntAct) [PMID 28877994]; RTN4IP1 (BioGRID) [PMID 33957083]; RUNX1 (BioGRID) [PMID 28533407]; S100A4 (IntAct/BioGRID) [PMID 26496610]; SAFB (IntAct) [PMID 28877994]; SARS2 (BioGRID) [PMID 33957083]; SCFD1 (BioGRID) [PMID 22939629]; SCO1 (BioGRID) [PMID 33957083]; SDC4 (IntAct) [PMID 28877994]; SDHA (BioGRID) [PMID 26344197, 33957083]; SDHB (BioGRID) [PMID 33957083].
DNAJA3 interacts with SEC13 (IntAct) [PMID 28877994]; SEC23A (IntAct) [PMID 28877994]; SEC23B (IntAct) [PMID 28877994]; SEC24C (IntAct) [PMID 28877994]; SEH1L (IntAct) [PMID 28877994]; SEMA4B (HPRD) [PMID 12118383]; SEMA7A (IntAct) [PMID 28877994]; SEPHS1 (IntAct) [PMID 28877994]; SEPTIN2 (IntAct) [PMID 28877994]; SEPTIN7 (IntAct) [PMID 28877994]; SERPINH1 (IntAct) [PMID 28877994]; SET (IntAct) [PMID 28877994]; SETD1A (IntAct) [PMID 28877994]; SF1 (IntAct) [PMID 28877994]; SFPQ (IntAct) [PMID 28877994]; SGF29 (IntAct) [PMID 28877994]; SGTA (IntAct) [PMID 28877994]; SH3GL1 (IntAct) [PMID 28877994]; SH3KBP1 (IntAct) [PMID 28877994]; SHANK3 (IntAct/BioGRID) [PMID 21653829]; SHKBP1 (IntAct) [PMID 28877994]; SHMT2 (BioGRID) [PMID 33957083]; SHROOM3 (BioGRID) [PMID 33957083]; SIPA1L3 (IntAct) [PMID 28877994]; SLBP (IntAct) [PMID 28877994].
DNAJA3 interacts with SLC25A15 (BioGRID) [PMID 33957083]; SLC25A40 (BioGRID) [PMID 33957083]; SLC25A6 (BioGRID) [PMID 33957083]; SLC30A9 (BioGRID) [PMID 33957083]; SMAD9 (IntAct/BioGRID/HPRD) [PMID 15231748]; SMARCB1 (IntAct/BioGRID) [PMID 27229929]; SMN1 (IntAct) [PMID 28877994]; SMN2 (IntAct) [PMID 28877994]; SMTN (IntAct) [PMID 28877994]; SNAI1 (BioGRID) [PMID 29331416]; SNRNP70 (IntAct/BioGRID) [PMID 28877994, 29802200]; SNW1 (IntAct) [PMID 28877994]; SNX9 (IntAct) [PMID 28877994]; SOCS6 (BioGRID) [PMID 28883622]; SORBS1 (IntAct) [PMID 28877994]; SORBS2 (IntAct) [PMID 28877994]; SP100 (BioGRID) [PMID 31753913]; SPDYE4 (IntAct) [PMID 35016035]; SPINT1 (IntAct) [PMID 28877994]; SPRTN (BioGRID) [PMID 33567341]; SPTAN1 (IntAct) [PMID 28877994]; SPTBN1 (IntAct) [PMID 28877994]; SQSTM1 (IntAct) [PMID 28877994]; SRC (IntAct) [PMID 28877994]; SRRM2 (IntAct) [PMID 28877994].
DNAJA3 interacts with SRRT (IntAct) [PMID 28877994]; SSBP1 (BioGRID) [PMID 33957083]; SSR1 (IntAct) [PMID 28877994]; SSX2IP (IntAct/BioGRID) [PMID 26638075]; STAT1 (IntAct) [PMID 21106534]; STAT5B (IntAct) [PMID 21106534]; STK16 (IntAct/BioGRID) [PMID 25416956]; STOML2 (IntAct/BioGRID) [PMID 28877994, 33957083]; STON2 (IntAct) [PMID 28877994]; STUB1 (BioGRID) [PMID 21710689, 30443176]; TARDBP (IntAct) [PMID 32814053]; TBX5 (BioGRID) [PMID 35182466]; TCF19 (IntAct/BioGRID) [PMID 25416956, 31515488]; TFRC (BioGRID) [PMID 34709727]; THBS3 (IntAct/BioGRID) [PMID 28514442]; TIMM21 (BioGRID) [PMID 33957083]; TIMM44 (BioGRID) [PMID 33957083]; TMCO3 (BioGRID) [PMID 33961781]; TMEM186 (BioGRID) [PMID 33957083]; TMEM231 (BioGRID) [PMID 33957083]; TMEM65 (BioGRID) [PMID 33957083]; TMPRSS11B (BioGRID) [PMID 34709727]; TMPRSS2 (BioGRID) [PMID 34709727]; TNFRSF1A (IntAct) [PMID 14743216]; TNFRSF1B (IntAct) [PMID 14743216].
DNAJA3 interacts with TNFSF14 (BioGRID) [PMID 33961781]; TP53 (IntAct/BioGRID) [PMID 34591612]; TRAP1 (BioGRID) [PMID 34079125]; TRIM66 (BioGRID) [PMID 31753913]; TRIM67 (BioGRID) [PMID 36215168]; TRMT61B (IntAct/BioGRID) [PMID 29568061]; TRUB2 (BioGRID) [PMID 32877691]; TSFM (BioGRID) [PMID 32877691]; TUBA1A (IntAct/BioGRID) [PMID 27291054, 29568061]; TUBB (BioGRID) [PMID 33957083]; TUBB1 (BioGRID) [PMID 33957083]; TUBB3 (IntAct) [PMID 27291054]; TUBB6 (BioGRID) [PMID 33957083]; TULP3 (BioGRID) [PMID 33187986]; TXN (BioGRID) [PMID 33957083]; UBC (BioGRID) [PMID 16196087]; UBQLN1 (IntAct) [PMID 32814053]; UFL1 (BioGRID) [PMID 32807901]; UQCRQ (BioGRID) [PMID 22939629]; USP14 (BioGRID) [PMID 30425250]; USP7 (IntAct/BioGRID/HPRD) [PMID 16713569]; VARS2 (BioGRID) [PMID 33957083]; VHL (BioGRID) [PMID 15805242, 21942715]; VIRMA (BioGRID) [PMID 29507755]; VWA8 (BioGRID) [PMID 33957083].
DNAJA3 interacts with WDR5 (BioGRID) [PMID 33022573]; WWOX (BioGRID) [PMID 30619736]; ZBTB22 (IntAct/BioGRID/HPRD) [PMID 16189514]; ZC3H18 (BioGRID) [PMID 29298432]; ZRANB1 (BioGRID) [PMID 35944360].